# hymenolepiasis

Organism: Danio rerio
Source: Alliance of Genome Resources disease annotations
Evidence codes: IEA electronic annotation

A parasitic helminthiasis infectious disease that involves infection of the bowel by Hymenolepis nana or Hymenolepis diminuta. The symptoms include diarrhea, gastrointestinal discomfort, itchy anus, poor appetite and weakness.

Associated genes (1):
- tlr4ba (toll-like receptor 4b, duplicate a): marker via orthology, IEA based on Tlr4 (Rno)

Identifier: DOID:10074
Synonyms: dwarf tapeworm infection; Hymenolepiases; Hymenolepis Infection; Hymenolepis Infections; hymenolepis infectious disease
Parent terms: is a parasitic helminthiasis infectious disease; is a Cestode Infections
